Organism: Homo sapiens
Source: ChEA3 tissue library, cervix
Content: genes co-expressed with the factor in samples of this tissue

Co-expressed genes (300):
ANTXR2, SRPX, PCDHGB5, TSPYL5, ZSCAN23, EHD3, DKK3, TRAM1L1, EVC2, SYT1, PCDHGA7, HS3ST3A1, PCDHGC3, ZNF354C, MAP4K4, CYYR1, ZNF879, CCDC8, NTM, PKIA, ESM1, DKK1, SGCB, RIN2, TWSG1,
DZIP1, EDNRA, GRIP1, B3GALNT1, FEZ1, CCIN, ELOVL4, PCDHB6, CDH20, ZNF491, AMIGO2, LPAR1, ZNF606, RNF146, KCTD8, PDPN, MMP14, LHFPL6, MICU2, OSBPL8, EIF5A2, PCDHGC5, SCOC, LCA5, BMPR2,
CGGBP1, TRPC1, PCDHA11, MAGEE1, ELK3, PBX3, TMX4, ZNF763, ZNF518B, SMIM43, IL13RA2, HEBP2, ZNF287, SLC44A1, SLC66A1LP, MOB1B, ADH5, ZNF730, AKT3, MAP10, RAP2A, GNAQ, PRKG2, ZBTB38, TCF7L1,
S1PR1, RADX, WASF3, TSHZ3, PRDM8, GPR150, SEPTIN11, GALNT5, XRN2, TRAPPC6B, EIF4A2P1, GPR176, NUDT11, ADD1, MTMR6, KATNAL1, C19orf18, CMTM3, ACVR1C, RASL11B, KLHL4, CPNE3, CLDN11, EEA1, BEX4,
CAMK2N1, PCDHGB3, ZNF214, ARFIP1, CYGB, PALM2AKAP2, TPT1, FNDC4, GAS2, TFPI2, NT5E, FAM3C, MSANTD3-TMEFF1, ZNF658, ZMYND11, SLC26A7, DYNC1I2, SLFN5, PCDHGA11, PCDHAC1, MAP9, SFRP1, IL17D, MIMS2, MYO1D,
RP11-382A20.3, DSTN, TBX18, KIF3C, ARL4C, KCTD10, CDH13, CCDC184, C12orf75, RNF11, H2BW2, PRNP, CNN3, SLC4A3, RP11-810K23.10, MMP16, CORO2B, RAB9B, FBXL21P, SPIN1, NOL4, SNX18, SNN, LRATD1, PTPRA,
PJA1, AIDA, MCC, RAB23, MACROH2A2, RASSF3, MAGED1, CORO1C, NR0B1, PDGFC, TMSB15A, SRPX2, SEPTIN2, GPRASP2, KIAA1755, WDFY1, FBLIM1, ZNF658B, SERINC1, RBM46, LL0XNC01-240C2.1, SNAI2, TSPAN5, SIRPA, LL0XNC01-116E7.1,
TENM4, KRCC1, RP11-163O19.8, PIK3R1, RND3, CHMP3, DNAI3, ZNF726, CEP170, NAP1L2, PCDHGB4, PTGER2, NIPAL2, UBE2E3, GADD45A, ZNF542P, FAM171A1, CCNG2, WWTR1, TMEM230, RP11-529A4.7, AC009237.11, TLE1, RET, EVA1A,
ZNF625-ZNF20, INHBA, TCAF1, ITM2B, SH3GLB1, PKIG, PCNP, MICU3, MBOAT2, RGS7, CDC42EP5, RPL29P19, PCDHGA4, LRRC66, IFI16, RRAGC, QKI, ZNF436, TMBIM1, ARMCX1, ANKRD50, ARL6, TPST1, SPRED1, CHMP2B,
PRXL2A, PTHLH, CTD-2623N2.3, RPSAP52, STAM2, SCPEP1, ZNF569, FBXO39, ZNF25, BBS7, L3MBTL3, ZMYND12, CSRNP3, COPS8, ZC4H2, IFT74, MAGED4, ZFP36L1, TMX3, RAD51AP2, INSYN2B, PCDHGA2, PCDH20, TCEAL2, TMEM200A,
TRIP12, FABP4, TMEM87B, ATP5PBP5, WBP1L, SCARB2, F2RL1, TPM4, VAMP3, SPATA18, RALB, SOX30, PNMA6A, PCDHGB7, GPR161, RASA1, ZC2HC1A, PCDHA2, STEAP1, SLC7A8, MEX3C, SEC24D, MAGEH1, ARL1, ZDHHC20,
LLNLR-285B5.1, PRKAR1A, SFTPD, AP3S1, FAM90A11, RNF38, AL022397.1, MAGED4B, PAK2, SLC2A12, DNAAF9, SH3YL1, SP3, EXOC5, RCBTB1, FKBP1B, AK3, C1orf21, SYPL1, ZNF878, PI4K2B, SGMS2, MAP4K5, CRNKL1, HFM1

Transcription factor: ZFP28 (ZFP28 zinc finger protein)
